Transcription factor: ZBTB12 (zinc finger and BTB domain containing 12)
Species: Homo sapiens
Database: ChEA3 tissue library, ovary
Content: genes co-expressed with the factor in samples of this tissue

Co-expressed genes (300):
NOTCH3, FOXP4, CASKIN1, NRXN2, LRRTM1, VASN, TSC2, TNRC18, DNAAF5, C1QL4, GPRC5B, TMEM132E, ARMC5, ZNF618, WDR24, FOXD4, ROR2, PCDHA2, CD248, GLIS2, LRRC4B, C1QTNF4, SCN5A, FOXO3B, FLRT1,
EHMT1, FBN3, PCDH8, ARX, INTS1, ZNF786, RPTOR, IFT140, CCDC78, RAB11B, MXRA5Y, MAPK8IP3, ZNF703, ALX4, KCNC1, SSPOP, DVL3, MEX3A, GPR20, TRIL, TELO2, SPSB3, LLGL1, ISYNA1, TPBGL,
CMTM5, WDR6, XAB2, KCNH2, ARHGEF17, RP13-395E19.2, EHMT2, RP11-1212A22.1, RP11-697E2.12, PTPRS, TTYH3, SEMA3G, GRK1, TRAPPC5, RP11-496I2.7, VWFP1, HS6ST1P1, PPY2P, CHTF18, FOXD4L1, MAFIP, TCF7L1, ADAMTS10, RBMXL3, NAA60,
ALK, TCEA2, FZD2, CPXM1, CASKIN2, FAM171A2, B4GALNT4, PKD1P6, MAG, IRF2BPL, RAX2, RCOR2, TCF3, LRPAP1, PTPN23, GLI2, DNASE1L2, PKD1P1, TSSK2, CSPG4P11, BTBD17, RTN4R, UNKL, ASPNAT, VWF,
CCDC71, CENPVL3, CRAMP1, SLIT1, E4F1, NPHP4, NEURL4, SLC13A4, HCFC1, ZNF648, PYY, ZBTB45P1, NT5DC2, WDR86, CRHR2, CREBBP, KCP, PDK2, TECPR2, MIB2, CRB2, SCAP, ST8SIA2, EFEMP2, GDF5,
FGFRL1, MED12, SAMD11, TLE5, KRABD3, WNT9A, WDR90, PDZD4, DTX1, CLCN7, RPL5P7, GRM4, NHLRC4, RP11-49P4.7, GAS1, CLIP3, ADRA1D, RP4-800G7.2, NTN3, ABHD8, USH1G, RP11-736N17.11, RP11-335E8.1, LHX1, CYP26B1,
SNHG33, CILP2, PCDHA1, PIGQ, GARS1P1, PAX2, TBC1D24, AL034550.1, CLDN5, SIX6, SCARF2, TMEM39B, PCDHB18P, TTYH2, PCGF2, ZIC4, RUSF1, BRD4, SALL2, LDB1, GOLGA2P7, TGFB3, ZNF425, PCNX3, RAB40C,
ZSCAN25, ARHGEF40, POLR2A, VANGL2, ATP13A1, GPR162, PRKAR1B, CRTC1, CTD-2192J16.24, AP000344.4, PLXND1, PCDHA7, TBC1D16, SLC7A8, SYNGAP1, CLUHP3, BRI3P1, VAX2, MGRN1, RHBDL1, KCND3, AC009336.19, H4C9, PDIA4, PTCH1,
KCNJ12, TBL3, NR5A1, WIZ, RP11-293B20.2, ADGRA2, FGF17, AHDC1, SEPTIN5, H3C12, RNF26, FAAP100, CHRNA1, CSPG4P10, BRAT1, RP11-460E7.8, CDC5L, AC007389.1, FGFR1, SV2C, TSPAN9, CHERP, NOTCH1, ATN1, PDGFRB,
RFX1, KDM4B, WDR13, GRIK5, MED16, ZNF282, AC012358.4, NISCH, CBX2, CTXN1, MATN4, CPNE1, NGFR, IGSF9B, SGSH, CTNNA2, SV2B, KCNG3, TSPAN32, SLC18A3, ZNF687, BAIAP3, NCOR2, FUS, TMEM119,
ELOA3P, NTHL1, TBL2, SH3RF3, ZNF598, PLXNB1, CROCC, U82695.9, MLST8, DIO3, RASSF10, EPHB3, PRRT4, AC112497.1, CNNM3, AKAP8L, ATP2B3, AC007192.4, ESPNL, KIRREL3, NOL4L, OAF, LSM14B, NELFB, LINGO1,
PCDHB12, OTOG, ZNF212, MCM2, MXRA8, FAM181A, ZNF853, DCHS1, EMILIN3, WFS1, UBE2O, TLN2, CICP14, CTC1, MAGED4, TRO, ACTR1B, ERF, INPP5E, RP11-496I2.4, EPHB6, PHC1P1, PRR12, MRPL28, CGB1
